PMC3782367 F1
Homo sapiens, Enrichr library PFOCR Pathways 2023

Study: PMC3782367
Set type: genes read from a pathway figure of a published paper
Resource: https://pfocr.wikipathways.org/

Genes (9):
ATF4, ATF6, BIK, CRX, MTOR, NRL, PARP1, RHO, TRAF2
